Relations of Homo sapiens RIPPLY1 in curated interaction databases, through Pathway Commons

RIPPLY1 interacts with AVPI1 (IntAct/BioGRID) [PMID 32296183]; BEND7 (IntAct/BioGRID) [PMID 32296183]; CFAP58 (IntAct/BioGRID) [PMID 32296183]; CHMP6 (IntAct/BioGRID) [PMID 28514442]; CTNNA3 (IntAct/BioGRID) [PMID 32296183]; DCAF15 (IntAct/BioGRID) [PMID 32296183]; DIRAS2 (IntAct/BioGRID) [PMID 32296183]; FHL2 (IntAct/BioGRID) [PMID 32296183]; GRAPL (IntAct/BioGRID) [PMID 32296183]; GRHL3 (IntAct/BioGRID) [PMID 32296183]; H3-4 (IntAct/BioGRID) [PMID 32296183]; HAND2 (IntAct/BioGRID) [PMID 32296183]; HDAC7 (IntAct/BioGRID) [PMID 25416956, 32296183]; IRAK1BP1 (IntAct/BioGRID) [PMID 32296183]; KRT34 (IntAct/BioGRID) [PMID 32296183]; MCCD1 (IntAct/BioGRID) [PMID 32296183]; MDFI (IntAct/BioGRID) [PMID 25416956, 32296183]; MED19 (IntAct/BioGRID) [PMID 32296183]; MEOX2 (BioGRID) [PMID 32296183]; NAE1 (BioGRID) [PMID 33961781]; NDUFB7 (IntAct/BioGRID) [PMID 32296183]; PATZ1 (IntAct/BioGRID) [PMID 32296183]; PBX4 (IntAct/BioGRID) [PMID 32296183]; PCYT2 (BioGRID) [PMID 33961781]; PFDN5 (IntAct/BioGRID) [PMID 32296183].
RIPPLY1 interacts with PGAM2 (BioGRID) [PMID 33961781]; PLAGL2 (IntAct/BioGRID) [PMID 32296183]; PRR20A (BioGRID) [PMID 32296183]; PRR20B (BioGRID) [PMID 32296183]; PRR20C (BioGRID) [PMID 32296183]; PRR20D (IntAct/BioGRID) [PMID 32296183]; PRR20E (BioGRID) [PMID 32296183]; PTTG2 (IntAct/BioGRID) [PMID 32296183]; RABEPK (BioGRID) [PMID 33961781]; RBPMS (IntAct/BioGRID) [PMID 25416956]; REL (IntAct/BioGRID) [PMID 25416956]; RHOH (IntAct/BioGRID) [PMID 32296183]; RNF144B (BioGRID) [PMID 32296183]; SAPCD1 (IntAct/BioGRID) [PMID 32296183]; THAP1 (IntAct/BioGRID) [PMID 25416956, 32296183]; TLE1 (IntAct/BioGRID) [PMID 28514442, 33961781]; TLE2 (IntAct/BioGRID) [PMID 28514442, 33961781]; TLE3 (IntAct/BioGRID) [PMID 28514442, 33961781]; TLE4 (IntAct/BioGRID) [PMID 28514442, 33961781]; TLE5 (IntAct/BioGRID) [PMID 28514442, 32296183, 33961781]; TRAF1 (IntAct/BioGRID) [PMID 32296183]; TRAF2 (IntAct/BioGRID) [PMID 25416956, 32296183]; TRAF3 (IntAct/BioGRID) [PMID 32296183]; USP6 (BioGRID) [PMID 32296183]; VAC14 (IntAct/BioGRID) [PMID 32296183].
RIPPLY1 interacts with VGLL1 (IntAct/BioGRID) [PMID 32296183]; ZMYND12 (IntAct/BioGRID) [PMID 32296183]; ZNF620 (IntAct/BioGRID) [PMID 32296183]; ZNF784 (IntAct/BioGRID) [PMID 32296183].